Cell type: Mesenchymal cell, Nasopharynx, Nasopharyngeal Cancer
Species: Homo sapiens
Database: CellMarker 2.0
Cell Ontology: CL:0008019
Papers: Inhibition of ZIP4 reverses epithelial-to-mesenchymal transition and enhances the radiosensitivity in human nasopharyngeal carcinoma cells. Cell death & disease 2019 (PMID 31383854)
Tissue: Nasopharynx
Condition: Nasopharyngeal Cancer

Marker genes (2):
- VIM (vimentin): experiment (PMID 31383854)
- FSP-1: experiment (PMID 31383854)
